Transcription factor: TSHZ1 (teashirt zinc finger homeobox 1)
Species: Homo sapiens
Database: ChEA3 tissue library, all tissues
Content: genes co-expressed with the factor in samples of this tissue

Co-expressed genes (300):
RPP25, CLSTN1, AGGF1P3, NXPH4, ZZEF1, AGGF1P2, SPECC1L, CASKIN1, TVP23C, GPR162, AC008753.3, CDH12P2, LIN7B, THRA, PMS2CL, LURAP1, SYNE1, FBXL4, GNAS, PIP5K1C, TAF1, SIGLEC7, DHRS12, RTN3P1, ZBTB4,
GAREM1, B4GALT4, TTC38, DCST1, CHD3, SLC25A42, TTC3, USP35, ZRANB1, GDI1, DUSP8, CRTC1, CAB39, SKI, ATN1, FYN, KMT2A, PHF2, TTBK2, GNAO1, NEURL1, TLE5, SUB1P3, LPCAT1, PRRC2B,
RPL36AP41, NRBP2, CDR1, PURB, GPRASP1, ADGRL1, MEF2D, FAM168A, MTSS2, BSN, ADGRA2, CIC, GNB1, EPB41L1, SPOCK2, MAP7D1, SLC35E2B, STXBP1, PTPRA, CREBBP, SBF1, RPL3P13, SMPD1, DAB2IP, PCDHGC3,
KAT6A, SLC22A17, NLRP1, PPM1L, RERE, CTIF, IQSEC1, SRRM2, FRY, CDKN1B, OSCP1, RPL23AP59, ATP2B4, HIPK2, KDM5A, CLIP3, SBK1, RALGDS, CAMTA2, RAB6B, ATCAY, IGHVII-20-3, MECP2, DDX17, ABAT,
ACAP3, MPRIP, HECW1, ADGRA1, KBTBD11, TEF, IDS, PKD1, EVL, SV2A, ATP5MGP3, APCDD1, SUN2, IL27RA, AC074141.1, DENND5A, TBKBP1, ZMIZ1, NR1D2, ZNF395, NFIX, PLEKHG3, EEIG1, KLF13, KLF2,
ANKH, SRRM3, ITPKB, RP11-578F21.2, TELO2, MXD4, POLR3D, KCNMA1, ATP9A, MLLT6, TIMP2, ZC3H7B, MAP1A, SEC63, ZNF510, PI4KA, CLIP2, SPTAN1, ABR, ZNF358, TECPR2, TOM1L2, MFSD6, TACC1, ZCCHC24,
MAP2, GABBR1, CAMSAP2, NYAP1, NCAM1, PRR12, WDTC1, YPEL2, MATCAP1, C2CD4B, SH3PXD2A, NRXN2, LRP1, ADAM33, BRD1, SHANK3, HTT, WDR82, CDK5R2, ZCCHC14, CTBP1, RP11-318G8.2, PRDM11, TECPR1, ADGRG1,
CAMK2N1, DLG4, ATXN7L3, CPE, ARHGAP35, MGAT3, ADD1, PIK3R2, RASA4, MADD, EBF4, CSNK1G2, MGRN1, UBE2R2, NFASC, ACVR1C, AGPAT3, SCG3, MICU3, ARHGEF17, RP5-1187M17.10, NISCH, ERO1B, ARHGEF25, PPP1R9B,
SCAMP5, KLHL2, SLC46A1, ADGRB1, MTMR10, CRTC3, SCD5, SEC16A, TAOK2, MYO5A, AC009336.19, KIF1A, JUND, KIF21B, TTBK1, NUMA1, CFAP107, HECTD4, CTDSP2, MXI1, ZNF316, DENND2A, CDH22, MAPK8IP1, TNPO2,
PER3, PAQR9, TFAP2B, SMARCA2, MLLT1, ZER1, PCLO, ZC3H6, ACVR1B, DAAM2, PCSK1N, IAPP, STMN4, GPSM1, DNAJB2, CELSR3, KCNJ4, CADPS, PURA, SCX, MAPK4, DHFR2, MAPT, CDC42BPB, LMTK3,
MXRA7, KCNK10, NFIC, EP300, EVI5L, PDGFRB, ABCA2, CBX6, PTPRN2, RASA3, PTPRN, RP1-52D1.1, BTBD2, KLF9, TGOLN2, ATP1B2, KLHL22, SVOP, CACNA2D1, CELF3, NDFIP1, PKD1P1, INS, VASH1, ATP8B2,
MEGF8, SSTR3, TNK2, CACNG8, COL16A1, ASXL1, AC138969.4, RP11-736N17.11, SOS1, RETREG2, ZNF853, C19orf12, PPP3CB, APBA2, RHOBTB2, RIMBP2, SPEN, CNOT6, MTSS1, NCKAP5, MTCL2, TMEM163, TWIST2, CD81, HIP1R
